Organism: Homo sapiens
Source: Alliance of Genome Resources disease annotations
Evidence codes: IAGP association of genotype and phenotype; IEA electronic annotation

Associated genes (6):
- TWNK (twinkle mtDNA helicase): implicated, IAGP
- CLPP (caseinolytic mitochondrial matrix peptidase proteolytic subunit): implicated, IAGP | implicated via orthology, IEA based on Clpp (Mmu)
- HARS2 (histidyl-tRNA synthetase 2, mitochondrial): implicated via orthology, IEA based on hars-1 (Cel)
- HARS1 (histidyl-tRNA synthetase 1): implicated via orthology, IEA based on hars-1 (Cel)
- LARS2 (leucyl-tRNA synthetase 2, mitochondrial): implicated, IAGP | implicated via orthology, IEA based on NAM2 (Sce), lars-2 (Cel)
- HSD17B4 (hydroxysteroid 17-beta dehydrogenase 4): implicated, IAGP

Further genes annotated to more specific terms (2):
- DAP3 (death associated protein 3)
- ERAL1 (Era like 12S mitochondrial rRNA chaperone 1)

Disease: Perrault syndrome
A syndrome that is characterized by sensorineural hearing loss and ovarian failure.
Identifier: DOID:0050857
Parent terms: is a autosomal recessive disease; is a gonadal dysgenesis; is a syndrome; is a Deafness
Child terms with annotated genes: Perrault syndrome 7 (1); Perrault syndrome 2 (1); Perrault syndrome 6 (1)
